Organism: Homo sapiens
Source: Probes & Drugs

Targets (5):
- CCND3 (cyclin D3): biochemical pActivity 6.84
- CCNT1 (cyclin T1): biochemical pActivity 7.96
- CDK4 (cyclin dependent kinase 4): biochemical pActivity 6.83
- CDK6 (cyclin dependent kinase 6): biochemical pActivity 6.84
- CDK9 (cyclin dependent kinase 9): biochemical pActivity 7.96

Compound: CDK9-IN-7
